KP-N-YS
Homo sapiens, Enrichr library DepMap CRISPR GeneDependency CellLines 2023

Set type: genes whose CRISPR knockout reduces the fitness of a cancer cell line
Resource: https://depmap.org/

Genes (840):
COG2, LSM14A, ISCA1, NISCH, KIF14, MRM2, GET1, SEPHS1, ZSCAN18, ZNF586, MRPL23, C19orf25, PNISR, BAZ1B, GPR20, MRPL11, STAB2, ZNF470, HAPSTR1, PPM1D, DROSHA, NDUFA5, MEIOC, ACACA, WDR35,
CATSPERQ, SSBP1, UBE2S, COX5B, SMAD7, GOLGA3, MAP3K10, TARM1, GSDMD, BCS1L, UNC50, KRTAP10-9, FDX1, ZMYM3, EPC2, QRSL1, C8orf33, MRPS17, RHBDF1, BSG, SPCS1, MAPKAPK5, RNF223, LENG1, CIT,
COX16, MRPL14, SFTPA1, CHCHD3, MYO1H, DOLK, CIRSR, TOX4, MDH2, CA5A, TMEM41B, ESCO2, RPS10, ZC3H3, TFB1M, CDK6, SCO2, RNF2, CEBPE, C1D, MRPS25, HSD11B1L, ZBTB12, TUBD1, ATP5PF,
TGIF2, PCM1, NDUFS2, PGBDF, DPY30, HUS1, MAFG, SUMO2, RELA, TADA2B, ZNF865, ALG5, LILRB4, DNAJA1, ALG10, WDR11, PANK3, SYT5, VPS52, ASH2L, GFUS, BRCA1, POLR1G, LCN10, SCRT1,
RBM12, XRCC2, PBX1, SMG8, ADAT3, IPO4, RBSN, CTXN1, PTMS, HIC2, TRAPPC9, UBAP2L, RPL21, CHTF18, HSPA14, ALG6, PARS2, NFYA, MRPS18B, SLC4A1AP, TMEM185B, WDR48, BARD1, TMEM238, CAD,
DCAF6, TMT1A, HNRNPA0, COX11, FANCM, LCE4A, KRTAP5-1, KIR2DL3, NDUFA6, CLK2, RPIA, SLX9, NRDC, MTHFD1, SLC16A1, CHTF8, DHX35, DHRS13, CEP290, MRPL20, USE1, NDUFS7, ATP5MC1, ACAP3, CALML6,
RANBP1, ARHGAP11A, TRMT10C, BCL2L2, NDUFC1, FOXM1, ISL1, WARS2, GLTP, ATP13A1, SDHA, TRMT10A, CEP55, TSGA10IP, NUP35, PAGR1, FAM222B, SURF4, IMPDH2, KMT5B, TFPT, LCMT1, KRTAP9-6, MRPL17, DPH2,
RIT1, KRTAP21-1, BRCA2, UQCRB, EBF3, TSC22D2, ORC2, TTC32, UBE2Q1, RSRC2, VDAC2, KNTC1, PGLS, SLC6A8, CHRAC1, TXNRD1, BCL9L, COQ2, MSL1, LCE1F, LAGE3, COQ5, NDUFAF4, PLEKHN1, TAFAZZIN,
SLC30A9, LMTK1, PEBP1, FUBP1, SINHCAF, NCKAP1, SDHB, NFE2L3, RPL36A, DDX28, RPSA, PDCD6, B3GNT4, HSD17B10, ZNF784, PGP, ZNHIT1, LILRA5, RANBP9, P2RX2, NAA38, C19orf18, SMPD4, TEDC1, RANBP3,
MNT, DNAAF5, THOC6, PPY, TBL1XR1, ANKRD11, STAG2, NADK, INS, DICER1, TPRKB, LTB4R, NFKBIE, CNOT2, VCF2, POLR3D, ATF6, ARPC2, PGM3, LAIR1, VKORC1L1, B4GALT7, TRMT6, MREG, PRR7,
PRPF39, ATP5MC2, NDUFA2, MRPL22, NFU1, ZW10, PYM1, SMAD4, BRD7, GATAD1, PUM1, MAPK8IP3, ADGRL2, MKI67, ZNF580, HIGD2A, MAP3K11, PIM1, RPUSD4, COASY, ASCC3, KCNJ9, POLR2M, TRNAU1AP, SSBP3,
TRIR, FOXK1, LIMD2, PUS1, COA3, QRICH1, PHF12, MRPL12, HIKESHI, MRPS27, TNNT1, MRPL47, POT1, COX6B2, WDR83OS, IREB2, ATXN7L3, ACVR2B, AARS2, CAMLG, IMMT, ADH5, SLC25A26, CMC1, REXO2,
MRPS2, ZNF581, RTN4IP1, SRD5A3, RPL35A, C17orf58, MAPK15, SLC25A1, ZSWIM8, MROH6, CARM1, WDR70, RARS2, PSTK, DARS2, ZFR, TIMM17A, CRYGD, SAMD4B, EEFSEC, ZNF497, PDSS1, AGBL4, PDCD6IP, MRPL46,
PTCD1, PPP1R35, ATAD5, C9orf78, UBE2J2, HSP90AB1, G6PD, MRPL24, NDUFB5, TLX3, NDUFA13, STT3A, TCERG1, SCNM1, MPP3, DNLZ, TMEM276, ABHD11, HSPA6, TMEM242, TUFM, EMC8, NLRP5, LSM12, GPIHBP1,
SUZ12, RTTN, SAR1A, ZMYND8, IQCF3, TEN1, VEZT, SLC25A41, MRPS7, RNASEK, RBIS, RGP1, CITED4, SSX5, BLM, NGLY1, MBD3, DDI2, SEPSECS, ORC3, STN1, PHOX2A, DOLPP1, NDUFA10, TBX2,
MRM3, RAB5IF, DNAAF3, TSEN34, MRE11, SHOC2, RPRD1B, ATIC, NDUFA9, MYCN, NDUFV1, RHPN1, MPV17L2, KCNS3, JMJD6, RPL6, PLEKHM1, LDB1, ZSCAN1, SLC25A46, SMARCC1, DPH1, MRPL44, FAF2, RBM23,
SLIRP, PHOX2B, VOPP1, RMI2, BET1, ZNF584, UAP1, TWNK, SCYL1, DMRTA2, SDHAF1, C1QTNF5, CHFR, MAPRE1, NDUFA8, ISOC2, TEDC2, RRN3, MBTD1, ZNF329, PFAS, MALL, SMARCA4, NDUFB6, AMY2A,
EPOP, OTUD5, LACTB, GPAT2, DLST, CES1, VPS16, KAT7, NMNAT1, RPL15, COX6C, HSD17B12, BCL11A, HNRNPR, TOR1AIP2, GLRX3, CLPB, RHD, NPM1, TYW1B, CERS5, COX6B1, TOMM70, MBTPS2, CROCC,
DHCR24, RAB1A, NDUFA1, GALNT9, DPM3, SNRPA, DMAC1, PDE6G, UMPS, EMC4, RBM4B, KEAP1, WDR26, PUM2, ADSS2, RBFA, EEF1A1, MIX23, GABARAP, CLINT1, TTYH1, ZBTB45, RALA, ZFP41, NUDT12,
DNAJC19, SCRN2, XPO4, SNRPD3, MED19, VPS29, TSFM, ARID1A, ERAL1, PITRM1, PROB1, RCC1L, MIPEP, TUBE1, TDP2, INPP5F, GRN, ZEB2, HCN2, HEMK2, PIEZO1, AASDHPPT, FAAP24, METTL23, TRMT1,
FBXL18, SLC33A2, GATA3, DEF8, HACE1, MRPS33, PRDX2, RSPH9, FZR1, CWC25, PGAP6, SLC2A1, IBA57, MLX, TRMT61A, H2BC26, XKR8, ARID4B, PIK3R4, UBE2O, ATAD3A, PRDM10, TLCD1, PDZD4, ZNF628,
NIPBL, HEATR3, SLC4A5, NDUFB4, TIMMDC1, SLC38A2, TPGS1, RHOA, GJD3, TTC14, NUP188, HAND1, EIF3L, UBR5, BAZ1A, THAP5, FDFT1, LCE2C, GATC, CCNP, KIF22, AURKAIP1, CYC1, EGR2, PUSL1,
ZNF579, GFM1, KGD4, PPP4R3A, HOXD11, YWHAZ, YEATS2, LIN37, RPL7L1, ZNF324B, DAZL, LAMB4, RER1, COA7, NDUFA3, TAF5L, KRT8, MICOS13, P3H3, SRCIN1, PSMD9, CEP43, PIGC, TCF4, NANOS1,
HAND2, WRAP73, FNDC10, MAF1, MEIS2, CHD1, ZFP36L2, FAAP100, SCARF1, PNKP, IGDCC4, PCGF1, RNF168, RILP, UMOD, H2BC17, LUC7L2, ELOA, MRPS6, SUPT7L, RPS2, MRPS31, MRPL40, DVL1, ARF1,
ALG8, KDM1A, C1orf74, GOT2, NDUFAF3, WAPL, ARHGAP27, SETD2, ZDHHC18, NPB, IST1, BRAT1, TUBB2B, SLC13A2, SLC25A10, CDH6, KIFC2, TOR2A, C1QBP, UBE2H, ASPSCR1, LGALS9, CITED2, TIGD5, CDC42EP5,
H3-3B, TROAP, CHMP1A, BCL2, NAA35, RCOR2, CEACAM6, ATXN2, KRTAP4-9, NUPR2, FBXW9, EED, LDLR, WDR36, MCMBP, SLC3A2, MXRA8, KLHL21, DCTN1, ELOF1, NAA30, MICOS10, GCN1, SPRR1B, TRIP13,
EARS2, PITPNM2, CCDC106, FCGR1A, MRPS26, PCNX3, LENG8, C2orf68, RABIF, USP32, OLA1, RBM15, BLTP2, VPS54, ACVRL1, TADA3, NFRKB, SMS, NDUFB8, CNOT9, ZFC3H1, PPME1, FERMT2, RPL13A, APC,
COX4I1, DDX1, PHF23, PTK6, ATP5IF1, RBM10, MRPS35, FAR2, SETD1B, FANCF, SEPHS2, MEIS1, GLRX, MYBL2, SLC25A5, WSB2, PPP1R12C, AP1G2, FPGS, FAM25A, MMP23B, EXOC8, AQP12B, NDUFB1, TEFM,
MRPS15, LIG1, TADA2A, HEXIM1, NAPRT, PARL, KIR2DL1, MSI1, VPS45, EMC2, RNASEH2C, MATR3, GET4, MANF, AFF4, USP17L10, RHOF, GATAD2A, SLC20A1, CDC25B, NDUFS1, MRPS28, PPM1G, VAT1, SAP130,
RAB10, SRRM2, ASB6, PTBP1, NDUFB2, YLPM1, KMT2B, HSPBP1, CEP350, PTDSS1, GALP, IDI1, EHMT2, COMTD1, EXOC2, SCAF1, FRS2, ATXN10, TRUB2, SH3BP5L, ENPP7, MRPS9, TKT, UBA6, UNC119,
LGALS13, DUXA, GRAP, RNF123, SOX11, CAB39, ERC1, RPL23A, STEEP1, FAAP20, PPCS, KDM2B, COA6, ALG10B, AK2, FAM168A, FARS2, ANKRD52, MRPL50, HOXD13, FASN, METTL1, SEC62, DEFB115, AIFM1,
BCOR, EPS8L1, KCNT1, ATP5MG, SLC33A1, RNASEH2A, NDUFS3, EIF3K, HDGFL2, FBLIM1, INTS10, VPS53, EMC6, TRIM28, TEPSIN, EP300, ARTN, EPM2AIP1, BAP1, KMT2A, UQCRQ, INTS4, CXXC1, B3GAT3, SLC9A3,
HLA-C, ZMIZ1, H4C1, HSF1, SLC25A38, PRRC2A, SMG1, SLC25A51, FANCL, EXTL3, ZNF236, STRADB, METTL17, TRIM9, C18ORF21, ZNF217, MYO18A, GART, TMEM201, WDR20, ASCL1, EFNA3, FBXW7, HAP1, FH,
GLRX5, MUC20, DNAJB11, SLC7A1, TAF13, CENPX, UBE2Z, NR2C2AP, CNIH4, NDUFAF6, RDH13, MRPL51, RILPL1, CDIN1, KPNA2
